Organism: Mus musculus (genes given as human orthologs)
Source: Harmonizome dataset MPO Gene-Phenotype Associations
Set type: phenotype
Association: gene-phenotype associations from phenotyping studies of knockout mice
Measurement: association by various assays depending on phenotype

Genes (7):
- HOXA5 (homeobox A5)
- HOXC4 (homeobox C4)
- HOXC8 (homeobox C8)
- KMT2A (lysine methyltransferase 2A)
- RPL38 (ribosomal protein L38)
- TSHZ1 (teashirt zinc finger homeobox 1)
- ZBTB16 (zinc finger and BTB domain containing 16)

Set: increased sternebra number
increased average number of the segments of the primordial sternum of the embryo; these segments fuse to form the body of the adult vertebrate sternum (Mammalian Phenotype Ontology, MP_0012284)
Link: http://www.informatics.jax.org/searches/Phat.cgi?id=MP:0012284
